Organism: Schizosaccharomyces pombe
Source: Gene Ontology annotations
Aspect: biological process
Evidence codes: IBA biological aspect of ancestor; IEA electronic annotation; IMP mutant phenotype; ISO sequence orthology

Genes annotated directly (3):
- ate1 (arginine-tRNA--protein transferase): involved in, ISO
- ubr1 (N-end-recognizing protein, UBR ubiquitin-protein ligase E3 Ubr1): involved in, IEA; IBA
- ubr11 (ubiquitin-protein ligase E3 Ubr11): involved in, IMP PMID:23348717; IEA; IBA

GO term: ubiquitin-dependent protein catabolic process via the N-end rule pathway
The chemical reactions and pathways resulting in the breakdown of a protein or peptide covalently tagged with ubiquitin, via the N-end rule pathway. In the N-end rule pathway, destabilizing N-terminal residues (N-degrons) in substrates are recognized by E3 ligases (N-recognins), whereupon the substrates are linked to ubiquitin and then delivered to the proteasome for degradation.
Identifier: GO:0071596
Synonyms: ubiquitin-dependent protein breakdown via the N-end rule pathway; ubiquitin-dependent protein catabolism via the N-end rule pathway; ubiquitin-dependent protein degradation via the N-end rule pathway
Parent terms: is a proteasome-mediated ubiquitin-dependent protein catabolic process
